GO term: lung morphogenesis
Species: Xenopus tropicalis
Database: Gene Ontology annotations
Description: The process in which the anatomical structures of the lung are generated and organized.
Identifier: GO:0060425
Parent terms: is a animal organ morphogenesis; part of lung development
Aspect: biological process
Evidence codes: ISS sequence or structural similarity

Genes annotated directly (1):
- tcf21 (transcription factor 21): acts upstream of or within, ISS
